# sio2

Organism: Homo sapiens
Source: Harmonizome dataset GeneRIF Biological Term Annotations
Set type: biological term
Association: gene-biological term associations from literature-supported statements describing functions of genes
Measurement: association by literature curation

Genes (8):
JUN, TIMP1, COL3A1, SERPINE1, MYC, MMP1, PDGFA, MMP9
